compound 20 [PMID: 30998356]
Homo sapiens, Probes & Drugs

Targets (9):
- MAPK10 (mitogen-activated protein kinase 10): inhibitor; biochemical pActivity 6.97
- MAPK9 (mitogen-activated protein kinase 9): inhibitor; biochemical pActivity 7.23
- TSSK1B (testis specific serine kinase 1B): inhibitor; biochemical pActivity 6.66
- LRRK2 (leucine rich repeat kinase 2): inhibitor; biochemical pActivity 9.0
- MAPK8 (mitogen-activated protein kinase 8): inhibitor; biochemical pActivity 7.49
- CLK2 (CDC like kinase 2): inhibitor; biochemical pActivity 6.58
- TTK (TTK protein kinase): inhibitor; biochemical pActivity 9.15; cellular pActivity 7.96
- LTK (leukocyte receptor tyrosine kinase): inhibitor; biochemical pActivity 6.25
- DYRK3 (dual specificity tyrosine phosphorylation regulated kinase 3): inhibitor; biochemical pActivity 6.98
